Organism: Homo sapiens
Source: Gene Ontology annotations
Aspect: biological process
Evidence codes: IBA biological aspect of ancestor; IDA direct assay; IEA electronic annotation; IMP mutant phenotype; NAS non-traceable author statement

Genes annotated directly (7):
- SERPINE2 (serpin family E member 2): involved in, IMP PMID:19855083; IBA; IEA
- SERPINE1 (serpin family E member 1): involved in, IMP PMID:18835034; IMP PMID:19855083; IDA PMID:8508955; NAS PMID:8508955; 1 more
- THBS1 (thrombospondin 1): involved in, IDA PMID:6438154
- SERPINF2 (serpin family F member 2): involved in, IDA PMID:134998
- PLAU (plasminogen activator, urokinase): involved in, NAS PMID:8508955
- CTSZ (cathepsin Z): involved in, IMP PMID:19433310
- PLAT (plasminogen activator, tissue type): involved in, NAS PMID:8508955

Complexes and other annotated entities (2):
- tPA-PAI-1 complex: involved in, NAS PMID:8508955
- uPA-PAI-1 complex: involved in, NAS PMID:8508955

GO term: negative regulation of plasminogen activation
Any process that decreases the rate, frequency or extent of plasminogen activation. Plasminogen activation is the process in which plasminogen is processed to plasmin.
Identifier: GO:0010757
Parent terms: is a regulation of plasminogen activation; is a negative regulation of protein processing
Regulates: negatively regulates plasminogen activation
